Organism: Danio rerio
Source: FishEnrichr library GO Biological Process GeneRIF Predicted zscore
Set type: genes predicted for the term from their co-expression with genes already linked to it

Genes (82):
- hmcn2 (hemicentin 2)
- col12a1a (collagen, type XII, alpha 1a)
- vegfaa (vascular endothelial growth factor Aa)
- smad3a (SMAD family member 3a)
- rbp4 (retinol binding protein 4, plasma)
- cav1 (caveolin 1)
- klf4 (KLF transcription factor 4)
- tgfb3 (transforming growth factor, beta 3)
- quob (quattro b)
- sdc4 (syndecan 4)
- mmp11a (matrix metallopeptidase 11a)
- creb3l2 (cAMP responsive element binding protein 3 like 2)
- spry4 (sprouty homolog 4 (Drosophila))
- pkd2 (polycystic kidney disease 2)
- jdp2b (Jun dimerization protein 2b)
- pdgfrb (platelet-derived growth factor receptor, beta polypeptide)
- mmp14b (matrix metallopeptidase 14b (membrane-inserted))
- sparc (secreted protein, acidic, cysteine-rich (osteonectin))
- ccdc80 (coiled-coil domain containing 80)
- mmp2 (matrix metallopeptidase 2)
- col1a1b (collagen, type I, alpha 1b)
- enpp2 (ectonucleotide pyrophosphatase/phosphodiesterase 2)
- kank3 (KN motif and ankyrin repeat domains 3)
- frem2a (FRAS1 related extracellular matrix 2a)
- mmp15a (matrix metallopeptidase 15a)
- col4a6 (collagen, type IV, alpha 6)
- piezo1 (piezo type mechanosensitive ion channel component 1 (Er blood group))
- col1a2 (collagen, type I, alpha 2)
- ltbp3 (latent transforming growth factor beta binding protein 3)
- twist3 (twist3)
- xbp1 (X-box binding protein 1)
- fosl2 (FOS like 2, AP-1 transcription factor subunit)
- gadd45ba (growth arrest and DNA damage inducible beta a)
- tgfb1a (transforming growth factor, beta 1a)
- wls (Wnt ligand secretion mediator)
- itgb1a (integrin subunit beta 1a)
- col1a1a (collagen, type I, alpha 1a)
- egfra (epidermal growth factor receptor a (erythroblastic leukemia viral (v-erb-b) oncogene homolog, avian))
- jag1b (jagged canonical Notch ligand 1b)
- serpine1 (serpin peptidase inhibitor, clade E (nexin, plasminogen activator inhibitor type 1), member 1)
- egfl6 (EGF like domain multiple 6)
- tcf21 (transcription factor 21)
- il6st (interleukin 6 cytokine family signal transduce)
- hspg2 (heparan sulfate proteoglycan 2)
- erbb2 (erb-b2 receptor tyrosine kinase 2)
- fras1 (Fraser extracellular matrix complex subunit 1)
- lrp5 (low density lipoprotein receptor-related protein 5)
- spred2b (sprouty related EVH1 domain containing 2b)
- tp63 (tumor protein p63)
- frem1a (Fras1 related extracellular matrix 1a)
- boc (BOC cell adhesion associated, oncogene regulated)
- mdka (midkine a)
- il4r.1 (interleukin 4 receptor, tandem duplicate 1)
- twsg1a (twisted gastrulation BMP signaling modulator 1a)
- thbs4b (thrombospondin 4b)
- prdm5 (PR domain containing 5)
- ctsk (cathepsin K)
- egr1 (early growth response 1)
- col12a1b (collagen, type XII, alpha 1b)
- igf2b (insulin like growth factor 2b)
- crispld2 (cysteine rich secretory protein LCCL domain containing 2)
- pdgfra (platelet-derived growth factor receptor, alpha polypeptide)
- cxcl18b (chemokine (C-X-C motif) ligand 18b)
- plod1a (procollagen-lysine, 2-oxoglutarate 5-dioxygenase 1a)
- cavin1b (caveolae associated protein 1b)
- wnt5a (wingless-type MMTV integration site family, member 5a)
- inppl1b (inositol polyphosphate phosphatase-like 1b)
- and1 (actinodin1)
- angptl1a (angiopoietin like 1a)
- myh9a (myosin, heavy chain 9a, non-muscle)
- fn1b (fibronectin 1b)
- mmp14a (matrix metallopeptidase 14a (membrane-inserted))
- ntn1a (netrin 1a)
- socs3a (suppressor of cytokine signaling 3a)
- fgfr2 (fibroblast growth factor receptor 2)
- itga8 (integrin subunit alpha 8)
- clu (clusterin)
- aqp3a (aquaporin 3a)
- hapln1a (hyaluronan and proteoglycan link protein 1a)
- acvrl1 (activin A receptor like type 1)
- scube3 (signal peptide, CUB domain, EGF-like 3)
- col18a1a (collagen type XVIII alpha 1 chain a)

Gene list: chondroitin sulfate biosynthetic process (GO:0030206)
